type 1 diabetes mellitus 20
Homo sapiens, GenCC gene-disease validity submissions

Identifier: MONDO:0012919

Genes (1):
- HNF1A (HNF1 homeobox A): strong (autosomal dominant, Genomics England PanelApp); definitive (autosomal dominant, Laboratory for Molecular Medicine)
